Gene set: Paranasal sinus cancer adult
Species: Homo sapiens
Database: Enrichr library Rare Diseases AutoRIF ARCHS4 Predictions
Set type: genes associated with a disease
Resource: https://amp.pharm.mssm.edu/geneshot/

Genes (200):
ABCC1, ABCD1, ACIN1, ADAR, AGPAT3, AKT1, ANAPC2, ANKRD52, ANXA11, AP1B1, AP5Z1, APH1A, ARHGEF11, ARHGEF18, ARHGEF2, ATP13A1, ATXN2L, ATXN7L3, BAG6, BCL3, BLTP2, CANT1, CAPN1, CAPN15, CAPZB,
CARM1, CCAR2, CCDC71, CENPB, CH507-9B2.1, CHERP, CHMP4B, CHPF2, CIC, CLASRP, CLCN7, CLPTM1, CLUH, CMTR1, CNOT1, CNOT3, CPSF7, CSNK1G2, CTSZ, CYTH1, DCAF15, DHX37, DHX38, DIDO1, DNM2,
DOT1L, EHD1, EIF4G1, ELF4, EML3, ERF, ESRRA, FAM120A, FBRS, FLII, FOSL2, FURIN, GAK, GANAB, GATAD2A, GCN1, GNB2, GRAMD1A, GRAMD4, GRINA, GRK2, GRN, HCFC1, HIRA, HNRNPL,
HNRNPUL1, HTT, INCENP, INF2, INPPL1, INTS1, ISY1-RAB43, KDM2A, KDM5C, KHNYN, KHSRP, KLF13, KLF16, LAMP1, LASP1, LGALS9, MAN2B1, MAPKAPK2, MED15, MGAT1, MGAT4B, MINK1, MOGS, MYH9, MYO9B,
NAGLU, NCOR2, NDOR1, NFKB1, NFKB2, NOP9, NPLOC4, NUCB1, NUMA1, NUP210, OGFR, P4HB, PACSIN2, PARP4, PCNX3, PFKFB3, PFKL, PHRF1, PI4K2B, PIM3, PLCB3, PLEKHM2, PLXNB2, PNPLA6, POLG,
POLR2A, POM121, PPP6R1, PRKCSH, PRPF8, PRRC2A, PTBP1, PTPN1, RAB35, RAB5C, RAPGEF1, RAVER1, RELB, REPIN1, REXO1, RNF19B, RPTOR, RRBP1, SART1, SBF1, SBNO2, SCAF1, SDF4, SEC16A, SEC61A1,
SEPTIN9, SF1, SH3BP1, SLC38A10, SLC4A2, SMG5, SNRNP70, SRC, SRCAP, SRRM2, SRRT, STAT6, SUPT6H, SYMPK, SZRD1, TAOK2, TATDN2, TBC1D2B, TEP1, TGOLN2, TICAM1, TJP2, TLN1, TMBIM1, TMEM127,
TMEM259, TNFRSF14, TNIP1, TOM1, TPCN1, TRAF1, TRAPPC10, TRIM25, TRRAP, TYK2, U2AF2, UBR4, UBTF, UNC93B1, UPF1, USF2, USP19, WDR1, WDR81, XAB2, ZC3H12A, ZDHHC5, ZNF316, ZNF592, ZNF865
